Pathway: Ionotropic glutamate receptor pathway
Species: Mus musculus
Database: PANTHER Pathway, Enrichment Map gene sets
Identifier: P00037
Note: members projected from human orthologs

Genes (34):
Grm3, Snap29, Slc1a6, Gria1, Gria2, Grm2, Grik1, Vamp3, Grin2b, Shank3, Slc1a3, Snap25, Stx11, Vamp2, Shank1, Slc1a2, Grin2a, Grik3, Gria3, Vamp1, Gria4, Vamp8, Grin1, Snap23, Grin2d,
Slc17a6, Grik5, Grin2c, Grik4, Stx19, Slc1a1, Slc17a8, Slc1a7, Grik2
